# somite 10

Organism: Danio rerio
Source: Alliance of Genome Resources curated wild-type expression
Aspect: zebrafish anatomy

Undifferentiated mesodermal component of early trunk segment 10 or metamere, derived from paraxial mesoderm; forms the myotome, sclerotome and perhaps dermatome.

Genes expressed here (3):
- sox11b (SRY-box transcription factor 11b): (Segmentation:14-19 somites, RNA in situ) PMID:10741422
- myhz1.1 (myosin, heavy polypeptide 1.1, skeletal muscle): (Hatching:Pec-fin, RNA in situ) PMID:24523292; (Larval:Protruding-mouth, RNA in situ) PMID:24523292
- myhz1.2 (myosin, heavy polypeptide 1.2, skeletal muscle): (Larval:Protruding-mouth, RNA in situ) PMID:24523292; (Hatching:Pec-fin, RNA in situ) PMID:24523292

Further genes annotated to more specific terms (1):
nr5a2

Identifier: ZFA:0000974
Parent terms: is a somite
Child terms with annotated genes: myotome somite 10 (1)
